Disease: Zellweger syndrome
Species: Caenorhabditis elegans
Database: Alliance of Genome Resources disease annotations
Description: A peroxisomal biogenesis disorder that is characterized by severe neurologic dysfunction, craniofacial abnormalities, and liver dysfunction, and biochemically by the absence of peroxisome and that has material basis in autosomal recessive inheritance of a mutation in the peroxisome biogenesis factor (PEX) genes.
Identifier: DOID:905
Synonyms: cerebro hepato renal syndrome; cerebrohepatorenal syndrome; congenital iron overload; PBD, ZSS; peroxisome biogenesis disorders, Zellweger syndrome spectrum; Zellweger's syndrome
Parent terms: is a autosomal recessive disease; is a peroxisomal biogenesis disorder; is a syndrome; is a liver disease; is a kidney disease; is a Metabolic Brain Diseases, Inborn; is a Multiple Abnormalities
Child terms with annotated genes: peroxisome biogenesis disorder 1A (1); peroxisome biogenesis disorder 2A (1); peroxisome biogenesis disorder 3A (1); peroxisome biogenesis disorder 4A (1); peroxisome biogenesis disorder 5A (1); peroxisome biogenesis disorder 6A (1); peroxisome biogenesis disorder 10A (1); peroxisome biogenesis disorder 11A (1); peroxisome biogenesis disorder 12A (1); peroxisome biogenesis disorder 13A (1)
Evidence codes: IEA electronic annotation

Associated genes (11):
- ZK550.6 (putative phytanoyl-CoA dioxygenase): implicated via orthology, IEA based on PHYH (Hsa)
- prx-5 (TPR_REGION domain-containing protein): implicated via orthology, IEA based on pex5 (Dre)
- nhr-25 (Nuclear hormone receptor family member nhr-25): implicated via orthology, IEA based on NR5A1 (Hsa)
- daf-22 (Non-specific lipid-transfer protein-like 2): marker via orthology, IEA based on SCP2 (Hsa)
- pmp-2 (Peroxisomal Membrane Protein related): implicated via orthology, IEA based on ABCD3 (Hsa)
- phyh-1 (phytanoyl-CoA dioxygenase): implicated via orthology, IEA based on PHYH (Hsa)
- prx-1 (Peroxisomal ATPase PEX1): implicated via orthology, IEA based on PEX1 (Sce), Pex1 (Dme), Pex1 (Mmu), pex1 (Dre)
- pmp-1 (ABC transporter domain-containing protein): implicated via orthology, IEA based on ABCD3 (Hsa)
- prx-19 (Putative peroxisomal biogenesis factor 19): implicated via orthology, IEA based on PEX19 (Sce), Pex19 (Dme)
- prx-3 (Peroxisomal biogenesis factor 3): implicated via orthology, IEA based on Pex3 (Dme)
- prx-2 (RING-type E3 ubiquitin transferase (cysteine targeting)): implicated via orthology, IEA based on pex2 (Dre)

Further genes annotated to more specific terms (5):
C32D5.11 prx-12 prx-13 prx-14 prx-6
